clathrin-dependent endocytosis
Xenopus laevis, Gene Ontology annotations

An endocytosis process that begins when material is taken up into clathrin-coated pits, which then pinch off to form clathrin-coated endocytic vesicles.

Identifier: GO:0072583
Synonyms: clathrin coated pit-dependent endocytosis; clathrin-mediated endocytosis; CME
Parent terms: is a receptor-mediated endocytosis
Aspect: biological process
Evidence codes: IEA electronic annotation

Genes annotated directly: acts upstream of or within, IEA (12):
- snap91.L (synaptosome associated protein 91kDa L homeolog)
- ap2a1.L (adaptor related protein complex 2 subunit alpha 1 L homeolog)
- sgip1.S (SH3GL interacting endocytic adaptor 1 S homeolog)
- dnajc6.S (DnaJ heat shock protein family (Hsp40) member C6 S homeolog)
- sgip1.L (SH3GL interacting endocytic adaptor 1 L homeolog)
- picalm.S (phosphatidylinositol binding clathrin assembly protein S homeolog)
- picalml.S (phosphatidylinositol binding clathrin assembly protein like S homeolog)
- picalm.L (phosphatidylinositol binding clathrin assembly protein L homeolog)
- snap91.S (synaptosome associated protein 91kDa S homeolog)
- dnajc6.L (DnaJ heat shock protein family (Hsp40) member C6 L homeolog)
- ap2a2.L (adaptor related protein complex 2 subunit alpha 2 L homeolog)
- ap2s1.L (adaptor related protein complex 2 subunit sigma 1 L homeolog)
